# progesterone metabolic process

Organism: Sus scrofa
Source: Gene Ontology annotations
Aspect: biological process
Evidence codes: IBA biological aspect of ancestor; IEA electronic annotation; ISS sequence or structural similarity

The chemical reactions and pathways involving progesterone, a steroid hormone produced in the ovary which prepares and maintains the uterus for pregnancy. Also found in plants.

Genes annotated directly (7):
- DHRS9 (dehydrogenase/reductase 9): involved in, IEA
- AKR1C2 (putative aldo-keto reductase family 1 member C2): involved in, IBA
- AKR1C3 (aldo-keto reductase family 1 member C3): involved in, IBA
- CYP46A1 (cytochrome P450 family 46 subfamily A member 1): involved in, IEA
- STAT5B (signal transducer and activator of transcription 5B): involved in, ISS
- CYP17A1 (cytochrome P450 family 17 subfamily A member 1): involved in, ISS; IBA; IEA
- AKR1C1 (aldo-keto reductase family 1, member C1): involved in, IBA

Identifier: GO:0042448
Synonyms: progesterone metabolism
Parent terms: is a C21-steroid hormone metabolic process; is a ketone metabolic process; is a olefinic compound metabolic process
